ZNF716 (zinc finger protein 716)
Homo sapiens, ChEA3 tissue library, all tissues

Content: genes co-expressed with the factor in samples of this tissue

Co-expressed genes (300):
TCF23, LY6G5C, ZBTB8A, RP11-307A17.2, STMND1, BCAS4, IHO1, SLC52A1, ZBTB8B, OPA3, CATSPERG, TMEM105, CFAP97D1, C5AR2, RP1-59B16.1, ATP1A4, CA5A, USHBP1, ZNF320, ZNF506, SPINK9, COX20P1, C2orf92, ZNF70, TMEM192,
ZNF793, PKD1L2, GTF2IP7, NPFFR1, DHODH, AP4S1, ZNF713, SLC35E3, CNR2, CTD-2521M24.4, CYP27C1, TSLIG3C, OLA1P3, ZNF383, OPRD1, YWHAQP5, TERB1, NUGGC, CRX, SLC19A4P, SLC9A4, TRIM73, ZNF556, ZNF554, SLC29A4,
CIMIP5, RP11-286N22.8, BNIP3P37, RP5-1000K24.2, AP006285.1, AP006285.2, HCAR1, RP11-229P13.2, PCDHB1, PEX26, ZNF674, WDPCP, STRC, RPS6KA5, CDKL5, MDS2, P2RX5-TAX1BP3, SLC19A3, C2orf81, OLA1P2, VENTXP4, FAM221A, MCF2L2, KLHL33, ZNF445,
PPP5D1P, CCDC127, IZUMO2, C15orf40, ZNF283, MPV17L, KCNG4, ZNF665, HERC2P5, TMEM213, SAG, AC010287.1, ZBTB25, DOCK8-AS1, HERC2P8, NPM1P52, OR7D2, GEMIN6, HINFP, AL354828.2, CTC-281F24.3, ZNF969P, FBXO27, TBC1D8B, RP11-2I17.1,
ZNF891, SLC27A5, BCL2L15, SEC14L6, PDE6A, RP11-153I24.5, RP11-586D19.1, C4orf36, METTL2B, AC156455.2, PDZD7, RPL5P10, CCNB3P1, MORN3, LDHBP1, COQ6, DMC1, ABCC9, CMB9-22P13.1, AP1M1, IL12RB1, LRRC57, GABPB2, RP11-58E21.1, RPP14,
AC005014.5, PSTK, CABP4, AC110926.4, FAAP24, TRIM72, POLN, PRR19, ACBD7, MPLKIP, NCMAP, MOGAT3, RP11-366M4.2, IDO2, AC019109.1, GNRHR2, TCEANC2, ZNF785, RP11-566K19.12, GATD1, ZNF527, SPRYD4, MPHOSPH8, ZNF396, WHAMMP3,
RP11-15G8.1, GTF2IRD2, RP11-302I18.1, TMEM266, RP11-208P4.1, C1orf167, RPS27P29, ZKSCAN3, ZNF26, ZNF382, RP11-74M13.4, SPACA6, LRTOMT, AS3MT, ZNF99, FAM227A, PCDHA4, DISP2, KCTD19, HRH4, ZNF471, INO80C, RP11-339B9.1, SCIMP, SLC26A8,
FUT2, TMPRSS11BNL, C9orf85, C6orf141, GTF2H5, OR7E33P, FOXL2NB, PSPN, MTFMT, CATSPERB, TSPAN10, AC074019.2, CEACAM22P, RP3-499B10.3, EBPL, SLC36A2, ZNF726, DDX50P1, RPH3AL, KB-1980E6.2, RP1-34L19.1, RP11-1348G14.1, XKR9, ZNF774, TUBD1,
CCDC27, CFAP74, RASGRP3, KPNA5, GPALPP1, AC016712.1, CEP112, OPHN1, CRPPA, CCDC30, L2HGDH, CYP3A43, CHST12, SLC25A16, AACS, TLCD2, COX17P1, UEVLD, CCDC122, FTLP10, BCL2L14, ZNF570, TPT1P7, OR7E94P, CHRNB4,
EFCAB11, AGO3, TSLIG1, RPL23AP87, KIR3DX1, RP11-169L17.3, SIGLEC8, HAP1, FBXO48, ZNF850, RP11-347C12.3, TMEM68, UBXN2A, PAAF1, RPLP0P2, RSKR, HSPE1P10, RP11-390M11.1, ALG14, ADGRD2, LHFPL5, RAD51D, PLA2G4C, ASPA, TMC7,
CCDC38, MANSC1, TMEM212, FAM153CP, XPNPEP3, TBXA2R, RP11-483G21.3, PDE4C, RP11-809N15.3, RP11-551L14.4, MGC2752, ZNF626, ZNF605, FRMPD1, ZNF843, HELB, PARD6G, RP11-1016B18.1, PRXL2C, RP11-617J18.1, LRMDA, RP11-648O15.1, NMNAT1, WTIP, PCDHA9,
MTND4P30, CRYBB2P1, OTUD6A, TBX6, TMEM236, ZNF587, RPAIN, PGBD4, ARHGEF28, ACOXL, SH2D3A, CATSPER2, ZNF791, KCNMB1, RPS4XP23, ADRA1A, CYSLTR1, MGAT4C, COL28A1, ZIK1P1, GPR82, AC012454.4, TAF8, ZNF347, PSMD10P2
